Organism: Danio rerio
Source: Gene Ontology annotations
Aspect: molecular function
Further genes annotated only to more specific terms: 1692
Evidence codes: IEA electronic annotation; ISS sequence or structural similarity

Genes annotated directly (1):
- parn (poly(A)-specific ribonuclease (deadenylation nuclease)): enables, ISS

Genes annotated directly: enables, IEA (15):
ppm1aa, pdp2, ppm1bb, ppm1ab, ppm1ka, ppm1e, ppm1na, ppm1kb, gbe1a, ppm1g, gbe1b, amy2al1, ilkap, ppm1lb, ppm1f

GO term: cation binding
Binding to a cation, a charged atom or group of atoms with a net positive charge.
Identifier: GO:0043169
Parent terms: is a ion binding
Child terms with annotated genes: AMP binding (5); glycine binding (4); putrescine binding (1); thiamine pyrophosphate binding (6); phosphatidylcholine binding (8); arginine binding (3); dopamine binding (1); acetylcholine binding (1); metal ion binding (1662); serotonin binding (6); epinephrine binding (5); L-leucine binding (2); L-tyrosine binding (2); S-adenosyl-L-methionine binding (7)
